Organism: Sus scrofa
Source: miEAA, miRBase Seed family mature

microRNAs (1):
ssc-miR-9856-3p

microRNA set: GUUCCGA
